Organism: Homo sapiens
Source: Enrichr library DisGeNET
Set type: genes associated with a disease
Resource: https://www.disgenet.org

Genes (33):
- CD40 (CD40 molecule)
- CD40LG (CD40 ligand)
- CHPT1 (choline phosphotransferase 1)
- DAP (death associated protein)
- DHDDS (dehydrodolichyl diphosphate synthase subunit)
- ERBB2 (erb-b2 receptor tyrosine kinase 2)
- GC (GC vitamin D binding protein)
- HAL (histidine ammonia-lyase)
- HIF1A (hypoxia inducible factor 1 subunit alpha)
- HSPA4 (heat shock protein family A (Hsp70) member 4)
- HSPB1 (heat shock protein family B (small) member 1)
- MIR141 (microRNA 141)
- MIR200A (microRNA 200a)
- MIR200B (microRNA 200b)
- MIR23B (microRNA 23b)
- MIR24-1 (microRNA 24-1)
- MIR27B (microRNA 27b)
- MIR30B (microRNA 30b)
- MIR30D (microRNA 30d)
- MIR429 (microRNA 429)
- NOC2L (NOC2 like nucleolar associated transcriptional repressor)
- PGK1P2 (phosphoglycerate kinase 1, pseudogene 2)
- PGK2 (phosphoglycerate kinase 2)
- RB1 (RB transcriptional corepressor 1)
- SLC18A1 (solute carrier family 18 member A1)
- SLC2A1 (solute carrier family 2 member 1)
- SLC2A14 (solute carrier family 2 member 14)
- SLC2A3 (solute carrier family 2 member 3)
- TNFRSF8 (TNF receptor superfamily member 8)
- TP53 (tumor protein p53)
- VAT1 (vesicle amine transport 1)
- VEGFA (vascular endothelial growth factor A)
- VIM (vimentin)

Gene list: Carcinoma, Ehrlich Tumor
